# positive regulation of cd4-positive, alpha-beta t cell differentiation

Organism: Homo sapiens
Source: Harmonizome dataset GO Biological Process Annotations
Set type: biological process
Association: gene-biological process associations from curated gene annotations
Measurement: association by literature curation

Any process that activates or increases the frequency, rate or extent of CD4-positive, alpha-beta T cell differentiation. (Gene Ontology, GO_0043372)

Genes (20):
- TNFSF4 (TNF superfamily member 4)
- RIPK2 (receptor interacting serine/threonine kinase 2)
- IL12RB1 (interleukin 12 receptor subunit beta 1)
- IL23R (interleukin 23 receptor)
- RARA (retinoic acid receptor alpha)
- PRKCZ (protein kinase C zeta)
- HLX (H2.0 like homeobox)
- CCL19 (C-C motif chemokine ligand 19)
- FOXP3 (forkhead box P3)
- MYB (MYB proto-oncogene, transcription factor)
- IL6 (interleukin 6)
- CD83 (CD83 molecule)
- IL12B (interleukin 12B)
- NCKAP1L (NCK associated protein 1 like)
- CD86 (CD86 molecule)
- CD80 (CD80 molecule)
- SASH3 (SAM and SH3 domain containing 3)
- SOCS5 (suppressor of cytokine signaling 5)
- IL23A (interleukin 23 subunit alpha)
- IL4R (interleukin 4 receptor)

Link: http://amigo.geneontology.org/amigo/term/GO:0043372
